Organism: Mus musculus
Source: miEAA, GO Annotations indirect mature

microRNAs (1):
mmu-miR-124-3p

microRNA set: trochlear nerve formation (GO:0021642)
